intracellularly ligand-gated monoatomic ion channel activity
Homo sapiens, Gene Ontology annotations

Enables the transmembrane transfer of an ion by a channel that opens when a specific intracellular ligand has been bound by the channel complex or one of its constituent parts.

Identifier: GO:0005217
Synonyms: intracellular ligand-gated monoatomic ion channel activity
Parent terms: is a ligand-gated monoatomic ion channel activity
Child terms with annotated genes: intracellularly cyclic nucleotide-activated monoatomic cation channel activity (11); intracellularly gated calcium channel activity (16); intracellularly phosphatidylinositol-3,5-bisphosphate-gated monatomic cation channel activity (3); intracellularly ATP-gated ion channel activity (1)
Aspect: molecular function
Evidence codes: IDA direct assay

Genes annotated directly (1):
- BEST2 (bestrophin 2): enables, IDA (has input chloride; has output chloride) PMID:36289327; IDA (has input L-glutamate(1-); has output L-glutamate(1-)) PMID:36289327

Further genes annotated to more specific terms (28):
- AQP1 (aquaporin 1 (Colton blood group))
- BNIP1 (BCL2 interacting protein 1)
- CFTR (CF transmembrane conductance regulator)
- CNGA1 (cyclic nucleotide gated channel subunit alpha 1)
- CNGA2 (cyclic nucleotide gated channel subunit alpha 2)
- CNGA3 (cyclic nucleotide gated channel subunit alpha 3)
- CNGA4 (cyclic nucleotide gated channel subunit alpha 4)
- CNGB1 (cyclic nucleotide gated channel subunit beta 1)
- CNGB3 (cyclic nucleotide gated channel subunit beta 3)
- HCN1 (hyperpolarization activated cyclic nucleotide gated potassium channel 1)
- HCN2 (hyperpolarization activated cyclic nucleotide gated potassium and sodium channel 2)
- HCN4 (hyperpolarization activated cyclic nucleotide gated potassium channel 4)
- ITPR1 (inositol 1,4,5-trisphosphate receptor type 1)
- ITPR2 (inositol 1,4,5-trisphosphate receptor type 2)
- ITPR3 (inositol 1,4,5-trisphosphate receptor type 3)
- KCNA10 (potassium voltage-gated channel subfamily A member 10)
- MCOLN1 (mucolipin TRP cation channel 1)
- MCOLN2 (mucolipin TRP cation channel 2)
- MCOLN3 (mucolipin TRP cation channel 3)
- PKD2 (polycystin 2, transient receptor potential cation channel)
- RYR1 (ryanodine receptor 1)
- RYR2 (ryanodine receptor 2)
- RYR3 (ryanodine receptor 3)
- TPCN1 (two pore segment channel 1)
- TPCN2 (two pore segment channel 2)
- TRPA1 (transient receptor potential cation channel subfamily A member 1)
- TRPM2 (transient receptor potential cation channel subfamily M member 2)
- TRPV1 (transient receptor potential cation channel subfamily V member 1)
